# N-Phenyl-2-naphthylamine

Organism: Homo sapiens
Source: Probes & Drugs

Targets (5):
- ALDH1A1 (aldehyde dehydrogenase 1 family member A1): biochemical pActivity 4.5
- CYP3A4 (cytochrome P450 family 3 subfamily A member 4): biochemical pActivity 4.6
- HPGD (15-hydroxyprostaglandin dehydrogenase): biochemical pActivity 4.9
- HSD17B10 (hydroxysteroid 17-beta dehydrogenase 10): biochemical pActivity 4.5
- LEF: biochemical pActivity 4.9
